Organism: Candida albicans SC5314
Source: Gene Ontology annotations
Aspect: molecular function
Evidence codes: ISS sequence or structural similarity

Genes annotated directly (1):
- STE3 (Ste3p): enables, ISS PMID:14622594

GO term: mating-type a-factor pheromone receptor activity
Combining with the mating-type a-factor pheromone to initiate a change in cell activity.
Identifier: GO:0004933
Parent terms: is a mating-type factor pheromone receptor activity; is a peptide pheromone receptor activity
